transplantation
Homo sapiens, Harmonizome dataset GeneRIF Biological Term Annotations

Set type: biological term
Association: gene-biological term associations from literature-supported statements describing functions of genes
Measurement: association by literature curation

Genes (419):
IGFBP3, KIR3DS1, KIR2DS5, MIR223, ABCB1, EPS8, B2M, IL17RA, THBD, PTGES2, IL10, FKRP, PTRH2, BCR, CXCR1, CD44, KIR2DL2, IL6, GATA2, PNPLA3, IDO1, HSPD1, ADAR, KIR2DL1, STAT3,
MASP2, PTH, GSTT1, HMGB1, RAET1L, PLAT, TEK, PROM1, PRF1, PDGFB, VDR, NT5E, IL18, SLCO1B1, PTGER4, CTNNB1, SF3B1, TH, ATF6, KCNJ11, EDN1, HLA-DOA, AMPD1, SELP, HLA-B,
APP, TLR3, NPY, CX3CL1, IL2RG, TDO2, HDAC3, HSPA1L, TAB1, ARHGAP45, KL, TSC2, CD46, CTAG1B, TLR4, HP, ERCC2, NLRP2, HAMP, JAK3, CCL5, P2RX5, IGFBP1, IL23R, CYP3A4,
CD40, TLR9, ADIPOR2, TLR6, NES, LTA, TNFRSF1B, IGFBP6, TGFB2, TP53, C5, KRAS, LILRB1, STC1, MICA, DKK1, KRT18, THPO, ATM, HLA-DRB1, GDF15, CST3, CD52, ANGPT2, SSX2,
CADM1, TFF3, GRK2, CLEC7A, PTPN11, CCL2, C19orf48P, DLL1, APOL1, NPM1, TNNI3, HLA-A, IL2RA, CD274, MIR155, TMSB4Y, NEWENTRY, CASR, TRB, LCN2, CALCA, HLA-DQA1, DUSP2, WT1, IL1B,
IL23A, MTOR, IGF2, SERPINA5, PTPRC, IQGAP1, KRT5, HAVCR1, MTHFR, PROC, CYP2E1, NGFR, CHIT1, ITGAL, GC, S100B, MIR203A, XRCC3, HLA-C, ATP8B1, GSR, IRF8, SLC22A2, PTCH1, F2,
CFI, FTH1, ADIPOQ, CXCL10, TLR1, PLAUR, GFUS, CYP2D6, PROCR, NCAM1, APOA1, IGF1, FCN2, MACC1, BTLA, AKAP10, NME2, IL21, S1PR5, ABL1, CRP, IL5, XRCC1, CD8A, F5,
SOD1, AGXT, CPS1, CD38, MKI67, AGT, AIMP1, CYP2C19, HPX, MADCAM1, BMP7, VWF, TPSAB1, HNF1B, BMP2, CXCR2, MMP9, HLA-G, F8, IL10RA, PTGS2, IL16, CD28, KIT, IFNG,
ST2, IL2, NPPA, TLR5, GJB2, CD55, XAF1, ABCC11, TIMP2, MYCN, HRAS, GSTA1, IL7R, ICOS, SLC11A1, CD47, HMOX1, GSTM1, MBL2, DUSP1, KIR2DS1, LYZ, RUNX1, ITGAV, IL12B,
PTGDS, CD14, IL15, MMP2, ITGB3, IGF2R, IL4, HGF, CXCL9, VIM, AGTR2, BAG3, C3, KRT19, VCAM1, ACKR1, NFATC4, BIRC5, TCF7L2, TXN, MMUT, MTRR, PTK2B, SCGB1A1, IL7,
S100A9, FOXP3, IL13, NOD2, NOTCH1, TINF2, KIR2DS2, TNFRSF11B, CCL3, KIR2DS4, CD63, CCR5, HPSE, MALAT1, CEACAM1, FLT3, OLIG2, HDAC1, ADM, TNFRSF8, SELL, TLR2, CXCL11, AGER, TTR,
GSTP1, MBL3P, FCGR3B, TNFRSF10B, TIMP1, CD40LG, CTLA4, APOE, COL5A1, P2RX7, FCGR3A, CD83, IL17A, ADRB2, TAP1, EPOR, CD4, TLR7, FASLG, NOS3, SFTPD, DDX3Y, PTPN22, HLA-E, RHD,
TNF, TLR10, FOXN1, FAS, TPMT, KLRK1, ENO2, CR1, ADIPOR1, CCR2, PPARA, FGF23, ITPA, PNMT, TNFRSF1A, CD80, CX3CR1, STAT6, MUC1, ALB, PTX3, TERT, CXCL1, SLCO1B3, CDC42,
RBP1, KIR3DL1, CSF1, POR, TGFBR2, MIR222, TNFRSF14, CXCL8, IFNL3, PDCD1, TNFSF13B, CXCR3, FGF2, FADD, TNFSF18, KITLG, GOT1, SPP1, PPP3CB, ADAMTS13, CLEC3B, NPHS2, GNB3, RNLS, ICAM1,
SERPINB9, CXCL12, CD34, SERPINE1, TGFA, IL2RB, TMTC3, GPX1, IL6R, TLR8, PARP1, CREBZF, COL5A2, MMP7, HLA-DPB1, LBP, BMI1, MS4A1, DLAT, IAPP, FCGR2A, ADRB1, SOD2, TGFB1, MIR34A,
AMH, CLDN1, CSF3R, GJB6, BCL2, ITGA2B, CD19, IGFBP2, CREBBP, CYP3A5, KRT8, C4B, CLU, FLT1, C4A, DOCK8, NLRP3, ALK, KLRC2, AFP, HBA1, TNNT2, CFH, GBP2, APOC3,
VEGFA, ALPP, ACE, SERPINA1, JAK2, HIF1A, HLA-DQB1, NRG1, TXLNA, NPPB, KIR2DL3, MMP20, KIR2DS3, RETN, CALCB, IL1RN, KIR2DL4, TNFRSF25, GZMB
